Structure: SM2R.paa
Species: Caenorhabditis elegans
Database: WormBase anatomy annotations
Description: post-embryonic cell of pedigree SM2R.paa
Identifier: WBbt:0007333
Parent terms: is a post-embryonic cell

Genes expressed here (1):
- dig-1 (Mesocentin): WBPaper00028377
